Organism: Mus musculus
Source: Alliance of Genome Resources disease annotations
Evidence codes: IEA electronic annotation; TAS traceable author statement

Associated genes (167):
- 9530026P05Rik: implicated via orthology, IEA based on ADAMTS9-AS2 (Hsa)
- Ace: implicated via orthology, IEA based on ACE (Hsa)
- Ace2: implicated via orthology, IEA based on ACE2 (Hsa)
- Acp1: implicated via orthology, IEA based on ACP1 (Hsa)
- Adipoq: implicated via orthology, IEA based on ADIPOQ (Hsa) | marker via orthology, IEA based on ADIPOQ (Hsa)
- Adm: marker via orthology, IEA based on ADM (Hsa)
- Adrb3: implicated via orthology, IEA based on ADRB3 (Hsa)
- Ager: implicated via orthology, IEA based on AGER (Hsa) | marker via orthology, IEA based on AGER (Hsa), Ager (Rno)
- Agt: implicated via orthology, IEA based on AGT (Hsa), Agt (Rno)
- Akr1b1: implicated via orthology, IEA based on AKR1B1 (Hsa); IEA based on AKR1B1 (Hsa), Akr1b1 (Rno) | marker via orthology, IEA based on Akr1b1 (Rno)
- Akt1: marker via orthology, IEA based on Akt1 (Rno)
- Aldh3b1: implicated via orthology, IEA based on aldh3b1 (Dre)
- Aldh3b2: implicated via orthology, IEA based on aldh3b1 (Dre)
- Aldh3b3: implicated via orthology, IEA based on aldh3b1 (Dre)
- Ang: implicated via orthology, IEA based on ANG (Hsa)
- Ang2: implicated via orthology, IEA based on ANG (Hsa)
- Ang3: implicated via orthology, IEA based on ANG (Hsa)
- Ang4: implicated via orthology, IEA based on ANG (Hsa)
- Ang5: implicated via orthology, IEA based on ANG (Hsa)
- Ang6: implicated via orthology, IEA based on ANG (Hsa)
- Angpt1: implicated via orthology, IEA based on ANGPT1 (Hsa)
- Angpt2: implicated via orthology, IEA based on Angpt2 (Rno)
- Aoc3: marker via orthology, IEA based on AOC3 (Hsa)
- Apoa4: marker via orthology, IEA based on APOA4 (Hsa)
- Apob: implicated via orthology, IEA based on APOB (Hsa)
- Apoc3: marker via orthology, IEA based on APOC3 (Hsa)
- Apoe (apolipoprotein E): implicated via orthology, IEA based on APOE (Hsa)
- Apoh: marker via orthology, IEA based on APOH (Hsa)
- Aqp4: implicated via orthology, IEA based on Aqp4 (Rno)
- Atg7: marker via orthology, IEA based on Atg7 (Rno)
- Bdkrb1: marker via orthology, IEA based on Bdkrb1 (Rno)
- Bdnf: marker via orthology, IEA based on Bdnf (Rno)
- Becn1: marker via orthology, IEA based on Becn1 (Rno)
- Casp3: marker via orthology, IEA based on Casp3 (Rno)
- Casp9 (caspase 9): marker via orthology, IEA based on CASP9 (Hsa)
- Cat: marker via orthology, IEA based on Cat (Rno)
- Ccl2: marker via orthology, IEA based on Ccl2 (Rno)
- Ccl5: marker via orthology, IEA based on CCL5 (Hsa)
- Ccn2: marker via orthology, IEA based on Ccn2 (Rno)
- Cd34: marker via orthology, IEA based on Cd34 (Rno)
- Cd59a: marker via orthology, IEA based on Cd59b (Rno)
- Cd59b: marker via orthology, IEA based on Cd59b (Rno)
- Cdkal1: implicated via orthology, IEA based on CDKAL1 (Hsa)
- Cfb: implicated via orthology, IEA based on CFB (Hsa)
- Cfh: implicated via orthology, IEA based on CFH (Hsa)
- Cfhr4: implicated via orthology, IEA based on CFH (Hsa)
- Cldn1: marker via orthology, IEA based on Cldn1 (Rno)
- Clu: implicated via orthology, IEA based on CLU (Hsa)
- Crp: marker via orthology, IEA based on CRP (Hsa)
- Cxcl10: marker via orthology, IEA based on CXCL10 (Hsa)
- Cxcl12: marker via orthology, IEA based on CXCL12 (Hsa)
- Cyba: marker via orthology, IEA based on Cyba (Rno)
- Dll4: marker via orthology, IEA based on DLL4 (Hsa)
- Edn1 (endothelin 1): implicated via orthology, IEA based on EDN1 (Hsa) | marker via orthology, IEA based on EDN1 (Hsa), Edn1 (Rno)
- Egfr: marker via orthology, IEA based on EGFR (Hsa)
- Eln: implicated via orthology, IEA based on ELN (Hsa)
- Elovl4: marker via orthology, IEA based on Elovl4 (Rno)
- Eng: marker via orthology, IEA based on ENG (Hsa)
- Ep300 (E1A binding protein p300): implicated via orthology, IEA based on Ep300 (Rno)
- Epo: implicated via orthology, IEA based on EPO (Hsa)
- F13a1: marker via orthology, IEA based on F13A1 (Hsa)
- F3: marker via orthology, IEA based on F3 (Hsa)
- F7 (coagulation factor VII): marker via orthology, IEA based on F7 (Hsa)
- Fgf2: implicated via orthology, IEA based on FGF2 (Hsa) | marker via orthology, IEA based on FGF2 (Hsa), Fgf2 (Rno)
- Flt1: implicated via orthology, IEA based on FLT1 (Hsa) | marker via orthology, IEA based on Flt1 (Rno)
- Fuca1: marker via orthology, IEA based on Fuca1 (Rno)
- Gapdh: marker via orthology, IEA based on Gapdh (Rno)
- Gapdhrt: marker via orthology, IEA based on Gapdh (Rno)
- Gapdhrt2: marker via orthology, IEA based on Gapdh (Rno)
- Gc: marker via orthology, IEA based on GC (Hsa)
- Ggt1: marker via orthology, IEA based on GGT1 (Hsa)
- Gh: implicated via orthology, IEA based on GH1 (Hsa)
- Glo1: implicated via orthology, IEA based on GLO1 (Hsa)
- Glul: marker via orthology, IEA based on Glul (Rno)
- Gstm1: implicated via orthology, IEA based on GSTM1 (Hsa)
- Gstm2 (glutathione S-transferase, mu 2): implicated via orthology, IEA based on GSTM1 (Hsa)
- Gstm3: implicated via orthology, IEA based on GSTM1 (Hsa)
- Gstm6: implicated via orthology, IEA based on GSTM1 (Hsa)
- Gstt1: implicated via orthology, IEA based on GSTT1 (Hsa)
- H2-Ab1: implicated via orthology, IEA based on HLA-DQB1 (Hsa)
- H2-D1 (histocompatibility 2, D region locus 1): implicated via orthology, IEA based on HLA-B (Hsa)
- H2-Eb1 (histocompatibility 2, class II antigen E beta): implicated via orthology, IEA based on HLA-DRB1 (Hsa)
- H2-Eb2: implicated via orthology, IEA based on HLA-DRB1 (Hsa)
- H2-K1 (histocompatibility 2, K1, K region): implicated via orthology, IEA based on HLA-B (Hsa)
- H2-L: implicated via orthology, IEA based on HLA-B (Hsa)
- H2-M10.1: implicated via orthology, IEA based on HLA-B (Hsa)
- H2-M10.2: implicated via orthology, IEA based on HLA-B (Hsa)
- H2-M10.4: implicated via orthology, IEA based on HLA-B (Hsa)
- H2-M2: implicated via orthology, IEA based on HLA-B (Hsa)
- H2-M3: implicated via orthology, IEA based on HLA-B (Hsa)
- H2-Q1: implicated via orthology, IEA based on HLA-B (Hsa)
- H2-Q10: implicated via orthology, IEA based on HLA-B (Hsa)
- H2-Q2: implicated via orthology, IEA based on HLA-B (Hsa)
- H2-Q4: implicated via orthology, IEA based on HLA-B (Hsa)
- H2-Q6: implicated via orthology, IEA based on HLA-B (Hsa)
- H2-Q7: implicated via orthology, IEA based on HLA-B (Hsa)
- H2-Q8: implicated via orthology, IEA based on HLA-B (Hsa)
- H2-T23: implicated via orthology, IEA based on HLA-B (Hsa)
- Hfe: implicated via orthology, IEA based on HFE (Hsa)
- Hgf: marker via orthology, IEA based on HGF (Hsa)
- Hif1a: marker via orthology, IEA based on HIF1A (Hsa) | implicated via orthology, IEA based on Hif1a (Rno)
- Hras: implicated via orthology, IEA based on Hras (Rno)
- Icam1: marker via orthology, IEA based on ICAM1 (Hsa), Icam1 (Rno) | implicated via orthology, IEA based on ICAM1 (Hsa)
- Igf1: implicated via orthology, IEA based on IGF1 (Hsa) | marker via orthology, IEA based on IGF1 (Hsa)
- Igf1r: marker via orthology, IEA based on Igf1r (Rno)
- Il10: implicated via orthology, IEA based on IL10 (Hsa) | marker via orthology, IEA based on IL10 (Hsa)
- Il18 (interleukin 18): marker via orthology, IEA based on IL18 (Hsa)
- Il1a: marker via orthology, IEA based on IL1A (Hsa)
- Il1b: marker via orthology, IEA based on IL1B (Hsa)
- Il6: implicated via orthology, IEA based on IL6 (Hsa) | marker via orthology, IEA based on IL6 (Hsa)
- Ins1: implicated via orthology, IEA based on INS (Hsa)
- Ins2: implicated via orthology, IEA based on INS (Hsa)
- Insr: implicated, TAS (Insr<tm1Khn>) PMID:34460911
- Ireb2: implicated via orthology, IEA based on Ireb2 (Rno)
- Itga2: implicated via orthology, IEA based on ITGA2 (Hsa)
- Itga4: implicated via orthology, IEA based on Itga4 (Rno)
- Itgb3 (integrin beta 3): marker via orthology, IEA based on ITGB3 (Hsa)
- Kcnj10: implicated via orthology, IEA based on Kcnj10 (Rno)
- Kdm1a: marker via orthology, IEA based on KDM1A (Hsa), Kdm1a (Rno)
- Keap1: marker via orthology, IEA based on Keap1 (Rno)
- Lta: implicated via orthology, IEA based on LTA (Hsa)
- Mesp1: marker via orthology, IEA based on MESP1 (Hsa)
- Mfn2: marker via orthology, IEA based on Mfn2 (Rno)
- Mir320 (microRNA 320): marker via orthology, IEA based on MIR320A (Hsa)
- Mmp2: marker via orthology, IEA based on MMP2 (Hsa)
- Mmp9: implicated via orthology, IEA based on MMP9 (Hsa) | marker via orthology, IEA based on MMP9 (Hsa)
- Mthfr: implicated via orthology, IEA based on MTHFR (Hsa)
- Mysm1: implicated via orthology, IEA based on MYSM1 (Hsa)
- Nfe2l2: implicated via orthology, IEA based on Nfe2l2 (Rno)
- Ngf: implicated via orthology, IEA based on Ngf (Rno) | marker via orthology, IEA based on NGF (Hsa)
- Nos1: marker via orthology, IEA based on Nos1 (Rno)
- Nos3: implicated via orthology, IEA based on NOS3 (Hsa), Nos3 (Rno); IEA based on NOS3 (Hsa) | marker via orthology, IEA based on Nos3 (Rno)
- Nppa: marker via orthology, IEA based on NPPA (Hsa)
- Npr3: marker via orthology, IEA based on Npr3 (Rno)
- Nr3c1: marker via orthology, IEA based on Nr3c1 (Rno)
- Nutf2: marker via orthology, IEA based on NUTF2 (Hsa) | implicated via orthology, IEA based on Nutf2 (Rno)
- Ocln: marker via orthology, IEA based on Ocln (Rno)
- Pdx1: implicated via orthology, IEA based on pdx1 (Dre)
- Pf4: marker via orthology, IEA based on Pf4 (Rno)
- Pgf: marker via orthology, IEA based on Pgf (Rno)
- Pik3cg (phosphatidylinositol-4,5-bisphosphate 3-kinase catalytic subunit gamma): marker via orthology, IEA based on Pik3cg (Rno)
- Plk4: marker via orthology, IEA based on Plk4 (Rno)
- Pon1 (paraoxonase 1): implicated via orthology, IEA based on PON1 (Hsa) | marker via orthology, IEA based on PON1 (Hsa)
- Ppargc1a: marker via orthology, IEA based on Ppargc1a (Rno)
- Pten: marker via orthology, IEA based on Pten (Rno)
- Rbp4: marker via orthology, IEA based on RBP4 (Hsa)
- Retn: marker via orthology, IEA based on RETN (Hsa)
- Robo1: marker via orthology, IEA based on Robo1 (Rno)
- Serpine1: implicated via orthology, IEA based on SERPINE1 (Hsa)
- Serpinf1: implicated via orthology, IEA based on SERPINF1 (Hsa) | marker via orthology, IEA based on SERPINF1 (Hsa); IEA based on SERPINF1 (Hsa), Serpinf1 (Rno)
- Sgf29 (SAGA complex associated factor 29): implicated via orthology, IEA based on SGF29 (Hsa)
- Slit2 (slit guidance ligand 2): marker via orthology, IEA based on Slit2 (Rno)
- Sod1: implicated via orthology, IEA based on SOD1 (Hsa)
- Sod3: implicated via orthology, IEA based on SOD3 (Hsa)
- Thbs1: marker via orthology, IEA based on Thbs1 (Rno)
- Timm44: marker via orthology, IEA based on Timm44 (Rno)
- Tlr4: implicated via orthology, IEA based on TLR4 (Hsa)
- Tnf (tumor necrosis factor): marker via orthology, IEA based on TNF (Hsa) | implicated via orthology, IEA based on TNF (Hsa)
- Uts2: marker via orthology, IEA based on UTS2 (Hsa)
- Vcam1 (vascular cell adhesion molecule 1): marker via orthology, IEA based on VCAM1 (Hsa)
- Vdr: implicated via orthology, IEA based on VDR (Hsa)
- Vegfa: marker via orthology, IEA based on VEGFA (Hsa), Vegfa (Rno) | implicated via orthology, IEA based on VEGFA (Hsa)
- Vps26a: implicated via orthology, IEA based on VPS26A (Hsa)
- Vtn (vitronectin): marker via orthology, IEA based on VTN (Hsa), Vtn (Rno)
- Vwf: marker via orthology, IEA based on VWF (Hsa)
- Wfs1: implicated via orthology, IEA based on WFS1 (Hsa)
- Xrcc1: implicated via orthology, IEA based on XRCC1 (Hsa)

Further genes annotated to more specific terms (18):
- A2m (alpha-2-macroglobulin)
- Bcor (BCL6 interacting corepressor)
- Cald1 (caldesmon 1)
- Calu (calumenin)
- Ccl12 (C-C motif chemokine ligand 12)
- Ccn1 (cellular communication network factor 1)
- Col5a2 (collagen, type V, alpha 2)
- Col6a3 (collagen, type VI, alpha 3)
- Coro1c (coronin, actin binding protein 1C)
- Enpp2 (ectonucleotide pyrophosphatase/phosphodiesterase 2)
- Il6ra (interleukin 6 receptor, alpha)
- Map3k8 (mitogen-activated protein kinase kinase kinase 8)
- Mir423 (microRNA 423)
- Pdgfb (platelet derived growth factor subunit B)
- Pdgfrb (platelet derived growth factor receptor, beta polypeptide)
- Pparg (peroxisome proliferator activated receptor gamma)
- Ptpn1 (protein tyrosine phosphatase, non-receptor type 1)
- Srsf6 (serine and arginine-rich splicing factor 6)

Disease: diabetic retinopathy
Disease of the RETINA as a complication of DIABETES MELLITUS. It is characterized by the progressive microvascular complications, such as ANEURYSM, interretinal EDEMA, and intraocular PATHOLOGIC NEOVASCULARIZATION.
Identifier: DOID:8947
Synonyms: diabetic retinopathies; retinal abnormality - diabetes-related
Parent terms: is a diabetic angiopathy; is a retinal vascular disease
Child terms with annotated genes: proliferative diabetic retinopathy (27); background diabetic retinopathy (6)
